HP4 (Heterochromatin protein 4)
Drosophila melanogaster, TransmiR v3, ChIP-seq

Level 1: binding at a predicted promoter (1):
- dme-mir-10404
